critical cell size at START (G1 cell-size checkpoint): increased (ethanol)
Saccharomyces cerevisiae S288C, Saccharomyces Genome Database phenotype annotations

Parent terms: is a critical cell size at START (G1 cell-size checkpoint): increased

Genes whose perturbation gives this phenotype (1):
- FAR1 (cyclin-dependent protein serine/threonine kinase inhibiting protein FAR1): overexpression, classical genetics PMID:15520229
